Gene set: CoA-ligase activity
Species: Homo sapiens
Database: Harmonizome dataset GO Molecular Function Annotations 2023
Description: Catalysis of the reaction: substrate + ATP + CoASH = AMP + diphosphate + substrate-CoA. (Gene Ontology, GO_0016405)
Link: http://amigo.geneontology.org/amigo/term/GO:0016405
Set type: molecular function
Association: gene-molecular function associations from curated gene annotations
Measurement: association by literature curation

Genes (13):
ACSBG2, AACS, ACSS2, ACSM1, ACSS3, ACSBG1, ACSL1, SLC27A5, ACSS1, ACSM2B, ACSM3, ACSM2A, SLC27A2
